Organism: Arabidopsis thaliana
Source: Plant Cistrome DAP-seq (O'Malley et al. 2016)
Assay: DAP-seq on PCR-amplified, unmethylated leaf genomic DNA
Peaks: 108
Target rule: peak summit from 1,000 bp upstream to 200 bp downstream of the gene start

Genes with a peak near their start (56):
AT1G12150, AT1G12160, AT1G14330, AT1G20870, AT1G20875, AT1G52430, AT1G65120, AT1G73885, AT1G78990, AT2G01010, AT2G01023, AT2G08986, AT2G41160, AT2G43140, AT3G05130, AT3G05500, AT3G10415, AT3G14330, AT3G14340, AT3G22510, AT3G26750, AT3G41979, AT4G00030, AT4G22180, AT4G29390,
AT4G31070, AT4G31080, AT4G35850, AT5G05965, AT5G10340, AT5G64710, AT5G65380, ATECP31, BIM2, BTS, CKB2, DEG5, DPE1, EDA8, EMB1135, EMB1687, GOX3, HHP3, LIP2, MEE4, MGP3, MIR861, ORTHL, RAD23A, RAD23C,
scpl16, SCPL49, SD3, SIR, SPD1, TOPP7

Regulon: bHLH74 binding targets
Family: bHLH
GEO sample: GSM1925764
